# resistance to chemicals: decreased (cucurminoids)

Organism: Candida albicans SC5314
Source: Candida Genome Database phenotype annotations

Genes whose perturbation gives this phenotype (2):
- CAP1 (DNA-binding transcription factor): null, homozygous diploid, classical genetics PMID:20017731
- OYE32 (Oye32p): null, homozygous diploid, classical genetics PMID:20017731

Parent terms: is a resistance to chemicals: decreased
